GO term: transcription export complex 2
Species: Schizosaccharomyces pombe
Database: Gene Ontology annotations
Description: A protein complex that couples SAGA-dependent gene expression to mRNA export at the inner side of the nuclear pore complex (NPC). The TREX-2 complex is tethered to the inner side of the NPC via the nucleoporins Nup1 and Nup60; in S. cerevisiae it contains Sac3p, Thp1p, Sem1, Sus1p and Cdc31p.
Identifier: GO:0070390
Synonyms: Sac3-Thp1-Sus1-Sem1-Cdc31 complex; TREX-2 complex
Parent terms: is a nuclear protein-containing complex
Aspect: cellular component
Evidence codes: IBA biological aspect of ancestor; IEA electronic annotation; ISO sequence orthology

Genes annotated directly (4):
- pci2 (TREX/TREX2 complex subunit Pci2): part of, IBA
- sac3 (nuclear export factor sac3): part of, IEA; IBA
- sac32 (nuclear export factor): part of, IBA
- sus1 (SAGA complex deubiquitinating submodule subunit, TREX complex subunit Sus1): part of, ISO; IBA; IEA
